Organism: Canis lupus familiaris
Source: Gene Ontology annotations
Aspect: biological process
Evidence codes: IBA biological aspect of ancestor; IEA electronic annotation

Genes annotated directly (1):
- TNNT1 (troponin T1, slow skeletal type): involved in, IBA; IEA

GO term: slow-twitch skeletal muscle fiber contraction
A process in which force is generated within slow-twitch skeletal muscle tissue, resulting in a change in muscle geometry. Force generation involves a chemo-mechanical energy conversion step that is carried out by the actin/myosin complex activity, which generates force through ATP hydrolysis. The slow-twitch skeletal muscle is characterized by slow time parameters, low force development and resistance to fatigue.
Identifier: GO:0031444
Synonyms: slow-twitch skeletal muscle fibre contraction
Parent terms: is a twitch skeletal muscle contraction
